Organism: Homo sapiens
Source: Human Phenotype Ontology gene annotations

Genes with this phenotype in their diseases (157):
- ADAR: Aicardi-Goutières syndrome (ORPHA:51, occasional)
- ADARB1: neurodevelopmental disorder with hypotonia, microcephaly, and seizures (OMIM:618862, 2/4)
- ADAT3: Intellectual disability-strabismus syndrome (ORPHA:363528, occasional)
- ADNP: Helsmoortel-Van der Aa syndrome (ORPHA:404448, occasional)
- AFF4: Cognitive impairment-coarse facies-heart defects-obesity-pulmonary involvement-short stature-skeletal dysplasia syndrome (ORPHA:444077, occasional)
- AGO2: Lessel-Kreienkamp syndrome (OMIM:619149, 5/21)
- AHDC1: AHDC1-related intellectual disability - obstructive sleep apnea - mild dysmorphism syndrome (OMIM:615829, 4/12)
- ANTXR1: GAPO syndrome (OMIM:230740, 3/4)
- ARID1B: Coffin-Siris syndrome 1 (OMIM:135900, 2/9); 6q25.2q25.3 microdeletion syndrome (ORPHA:251056, frequent)
- ARID2: Coffin-Siris syndrome 6 (OMIM:617808, 2/3)
- ARX: developmental and epileptic encephalopathy, 1 (OMIM:308350, 1/1)
- ATP2B1: intellectual developmental disorder, autosomal dominant 66 (OMIM:619910, 1/12)
- B3GALT6: B3GALT6-related spondylodysplastic Ehlers-Danlos syndrome (ORPHA:536467, occasional)
- BLTP1: Alkuraya-Kucinskas syndrome (OMIM:617822)
- BMP4: microphthalmia with brain and digit anomalies (OMIM:607932)
- CA2: Osteopetrosis with renal tubular acidosis (ORPHA:2785, occasional)
- CASK: syndromic X-linked intellectual disability Najm type (OMIM:300749, 1/5)
- CBFB (core-binding factor subunit beta): cleidocranial dysplasia 2 (OMIM:620099, 1/5)
- CCDC47: trichohepatoneurodevelopmental syndrome (OMIM:618268, 3/4)
- CDC42BPB (CDC42 binding protein kinase beta): Chilton-Okur-Chung neurodevelopmental syndrome (OMIM:619841, 1/14)
- CDK13: congenital heart defects, dysmorphic facial features, and intellectual developmental disorder (OMIM:617360, 2/14)
- CHAMP1: neurodevelopmental disorder with hypotonia, impaired language, and dysmorphic features (OMIM:616579, 1/2)
- CHN1: Duane retraction syndrome (ORPHA:233, occasional)
- CHSY1: temtamy preaxial brachydactyly syndrome (OMIM:605282)
- CLCN3: neurodevelopmental disorder with hypotonia and brain abnormalities (OMIM:619512, 1/9)
- CNOT3: intellectual developmental disorder with speech delay, autism, and dysmorphic facies (OMIM:618672, 2/16)
- COL11A1: Fibrochondrogenesis (ORPHA:2021, occasional)
- COL11A2: Fibrochondrogenesis (ORPHA:2021, occasional)
- COL25A1: Congenital fibrosis of extraocular muscles (ORPHA:45358, occasional); Neurogenic arthrogryposis multiplex congenita (ORPHA:1143, occasional)
- CUX1: global developmental delay with or without impaired intellectual development (OMIM:618330, 1/9)
- CYFIP2: developmental and epileptic encephalopathy, 65 (OMIM:618008, 1/4)
- DHX37: neurodevelopmental disorder with brain anomalies and with or without vertebral or cardiac anomalies (OMIM:618731, 2/5)
- DLK1 (delta like non-canonical Notch ligand 1): Kagami-Ogata syndrome due to paternal uniparental disomy of chromosome 14 (ORPHA:96334, occasional)
- DPYS: dihydropyrimidinuria (OMIM:222748)
- DPYSL5: Ritscher-Schinzel syndrome 4 (OMIM:619435, 1/6)
- DYNC1H1: cortical dysplasia, complex, with other brain malformations 13 (OMIM:614563, 1/1)
- EFNB1 (ephrin B1): Craniofrontonasal dysplasia (ORPHA:1520, frequent)
- EHMT1: Kleefstra syndrome due to a point mutation (ORPHA:261652, very rare)
- EIF4A2: neurodevelopmental disorder with hypotonia and speech delay, with or without seizures (OMIM:620455, 2/2)
- EIF5A: Faundes-Banka syndrome (OMIM:619376, 1/7)
- EMC10 (ER membrane protein complex subunit 10): neurodevelopmental disorder with dysmorphic facies and variable seizures (OMIM:619264, 1/2)
- EML1: band heterotopia of brain (OMIM:600348, 1/3)
- ERGIC1: Neurogenic arthrogryposis multiplex congenita (ORPHA:1143, occasional)
- ERMARD: 6q terminal deletion syndrome (ORPHA:75857, occasional)
- FAM20C: lethal osteosclerotic bone dysplasia (OMIM:259775, occasional)
- FBXL4: mitochondrial DNA depletion syndrome 13 (OMIM:615471, occasional)
- FBXO11 (F-box protein 11): intellectual developmental disorder with dysmorphic facies and behavioral abnormalities (OMIM:618089)
- FGFR2: Saethre-Chotzen syndrome (ORPHA:794, frequent); Saethre-Chotzen syndrome (OMIM:101400)
- FGFR3: Saethre-Chotzen syndrome (ORPHA:794, frequent); Muenke syndrome (ORPHA:53271, frequent); Muenke syndrome (OMIM:602849, 16/86)
- FKTN: Congenital muscular dystrophy, Fukuyama type (ORPHA:272, very frequent)
- FOCAD: liver disease, severe congenital (OMIM:619991, 1/14)
- FOXP2: 7q31 microdeletion syndrome (ORPHA:251061, occasional)
- GNPTAB: mucolipidosis type III, alpha/beta (OMIM:252600, 1/1)
- H3-3A: Bryant-Li-Bhoj neurodevelopmental syndrome 1 (OMIM:619720, 3/33)
- H3-3B: Bryant-Li-Bhoj neurodevelopmental syndrome 2 (OMIM:619721, 1/13)
- HEPHL1: pili torti-developmental delay-neurological abnormalities syndrome (OMIM:261990, 1/1)
- HERC2: developmental delay with autism spectrum disorder and gait instability (OMIM:615516)
- HNRNPH1: neurodevelopmental disorder with craniofacial dysmorphism and skeletal defects (OMIM:620083, 1/1)
- HNRNPK: Au-Kline syndrome (OMIM:616580, 1/2)
- HRAS: Linear nevus sebaceus syndrome (ORPHA:2612, frequent)
- IFIH1: Aicardi-Goutières syndrome (ORPHA:51, occasional)
- INPP4A: neurodevelopmental disorder with growth impairment, quadriparesis, and poor or absent speech (OMIM:621354, 1/1)
- INPP5E: Joubert syndrome 1 (OMIM:213300, 1/7)
- KAT6A (lysine acetyltransferase 6A): KAT6-related intellectual disability-craniofacial anomalies-cardiac defects syndrome (ORPHA:457193, frequent); autosomal dominant intellectual disability-craniofacial anomalies-cardiac defects syndrome (OMIM:616268)
- KDM2B: neurodevelopmental disorder with congenital cardiac defects and variable renal and ocular abnormalities (OMIM:621474, 2/2)
- KDM6B: neurodevelopmental disorder with coarse facies and mild distal skeletal abnormalities (OMIM:618505, 1/2)
- KIDINS220 (kinase D interacting substrate 220): spastic paraplegia, intellectual disability, nystagmus, and obesity (OMIM:617296, 3/3); Spastic paraplegia-intellectual disability-nystagmus-obesity syndrome (ORPHA:521390, frequent)
- KIF21A: Congenital fibrosis of extraocular muscles (ORPHA:45358, occasional)
- KMT2C: Kleefstra syndrome due to a point mutation (ORPHA:261652, very rare); Kleefstra syndrome 2 (OMIM:617768, 1/6)
- KRAS: Linear nevus sebaceus syndrome (ORPHA:2612, frequent)
- LMX1B: 9q33.3q34.11 microdeletion syndrome (ORPHA:495818, frequent)
- LSM11: Aicardi-Goutières syndrome (ORPHA:51, occasional)
- MADD: neurodevelopmental disorder with dysmorphic facies, impaired speech, and hypotonia (OMIM:619005, 1/9)
- MAF: Aymé-Gripp syndrome (ORPHA:1272, frequent)
- MAFB: Duane retraction syndrome (ORPHA:233, occasional)
- MAPK1: Noonan syndrome 13 (OMIM:619087, 1/7)
- MBTPS2: BRESEK syndrome (ORPHA:85284, frequent)
- MED12 (mediator complex subunit 12): FG syndrome type 1 (ORPHA:93932, frequent); FG syndrome 1 (OMIM:305450)
- MED13L: Developmental delay-facial dysmorphism syndrome due to MED13L deficiency (ORPHA:369891, occasional); cardiac anomalies - developmental delay - facial dysmorphism syndrome (OMIM:616789)
- MED16: Guillouet-Gordon syndrome (OMIM:621220, 2/19)
- MEG3: Kagami-Ogata syndrome due to paternal uniparental disomy of chromosome 14 (ORPHA:96334, occasional)
- MEGF8: Carpenter syndrome (ORPHA:65759, very frequent)
- MESD (mesoderm development LRP chaperone): osteogenesis imperfecta, type 20 (OMIM:618644, 1/5)
- MN1: CEBALID syndrome (OMIM:618774)
- MSL2: Karayol-Borroto-Haghshenas neurodevelopmental syndrome (OMIM:620985, 1/1)
- MYMK: Carey-Fineman-Ziter syndrome 1 (OMIM:254940)
- NFIX: Malan overgrowth syndrome (ORPHA:420179, occasional)
- NLGN4X: autism, susceptibility to, X-linked 2 (OMIM:300495, 2/5)
- NONO: Macrocephaly-intellectual disability-left ventricular non compaction syndrome (ORPHA:466791, occasional)
- NRAS: Linear nevus sebaceus syndrome (ORPHA:2612, frequent)
- NRCAM: neurodevelopmental disorder with neuromuscular and skeletal abnormalities (OMIM:619833, 1/8)
- PAN2: developmental delay with variable cardiac and renal congenital anomalies and dysmorphic facies (OMIM:621384, 1/1)
- PCGF2: turnpenny-fry syndrome (OMIM:618371)
- PGAP2 (post-GPI attachment to proteins 2): Hyperphosphatasia-intellectual disability syndrome (ORPHA:247262, occasional)
- PGAP3: Hyperphosphatasia-intellectual disability syndrome (ORPHA:247262, occasional)
- PHF21A: intellectual developmental disorder with behavioral abnormalities and craniofacial dysmorphism with or without seizures (OMIM:618725, 1/7)
- PHOX2A: Congenital fibrosis of extraocular muscles (ORPHA:45358, occasional)
- PIGA: multiple congenital anomalies-hypotonia-seizures syndrome 2 (OMIM:300868, 2/2); NEURODEVELOPMENTAL DISORDER WITH EPILEPSY AND HEMOCHROMATOSIS (OMIM:301072, 1/6)
- PIGL: Hyperphosphatasia-intellectual disability syndrome (ORPHA:247262, occasional); CHIME syndrome (OMIM:280000)
- PIGO (phosphatidylinositol glycan anchor biosynthesis class O): Hyperphosphatasia-intellectual disability syndrome (ORPHA:247262, occasional); hyperphosphatasia with impaired intellectual development syndrome 2 (OMIM:614749, 1/3)
- PIGQ: developmental and epileptic encephalopathy, 77 (OMIM:618548, 1/1)
- PIGV: hyperphosphatasia with impaired intellectual development syndrome 1 (OMIM:239300); Hyperphosphatasia-intellectual disability syndrome (ORPHA:247262, occasional)
- PIGW: Hyperphosphatasia-intellectual disability syndrome (ORPHA:247262, occasional)
- PIGY: Hyperphosphatasia-intellectual disability syndrome (ORPHA:247262, occasional)
- PKDCC: rhizomelic limb shortening with dysmorphic features (OMIM:618821, 1/2)
- POGZ: intellectual disability-microcephaly-strabismus-behavioral abnormalities syndrome (OMIM:616364, 4/15)
- POLR2A (RNA polymerase II subunit A): neurodevelopmental disorder with hypotonia and variable intellectual and behavioral abnormalities (OMIM:618603, 5/16)
- PPFIA3: PPFIA3-related neurodevelopmental disorder (OMIM:621122, 1/1)
- PPP1R21: neurodevelopmental disorder with hypotonia, facial dysmorphism, and brain abnormalities (OMIM:619383, 1/6)
- PPP2CA (protein phosphatase 2 catalytic subunit alpha): Houge-Janssens syndrome 3 (OMIM:618354, 3/16)
- PPP2R1A: Houge-Janssens syndrome 2 (OMIM:616362, 2/3); Houge-Janssens syndrome type 2 (ORPHA:457284, frequent)
- PPP2R5D: Houge-Janssens syndrome type 1 (ORPHA:457279, very rare)
- PPP3CA: arthrogryposis, cleft palate, craniosynostosis, and impaired intellectual development (OMIM:618265, 1/2)
- PRKAR1B (protein kinase cAMP-dependent type I regulatory subunit beta): Marbach-Schaaf neurodevelopmental syndrome (OMIM:619680, 1/6)
- PRUNE1: neurodevelopmental disorder with microcephaly, hypotonia, and variable brain anomalies (OMIM:617481, 13/15); PRUNE1-related neurological syndrome (ORPHA:544469, frequent)
- RAB23 (RAB23, member RAS oncogene family): Carpenter syndrome (ORPHA:65759, very frequent)
- RAC1: intellectual developmental disorder, autosomal dominant 48 (OMIM:617751, 1/7); Microcephaly-corpus callosum and cerebellar vermis hypoplasia-facial dysmorphism-intellectual disability syndrome (ORPHA:500159, occasional)
- RAC3: neurodevelopmental disorder with structural brain anomalies and dysmorphic facies (OMIM:618577)
- RMP64: anauxetic dysplasia 3 (OMIM:618853, 2/2)
- RNASEH2A: Aicardi-Goutières syndrome (ORPHA:51, occasional)
- RNASEH2B: Aicardi-Goutières syndrome (ORPHA:51, occasional)
- RNASEH2C (ribonuclease H2 subunit C): Aicardi-Goutières syndrome (ORPHA:51, occasional)
- RNU12 (RNA, U12 small nuclear): Craniosynostosis-anal anomalies-porokeratosis syndrome (ORPHA:85199, occasional)
- RNU2-2 (RNA, U2 small nuclear 2): developmental and epileptic encephalopathy 119 (OMIM:621304, 1/1)
- RNU7-1: Aicardi-Goutières syndrome (ORPHA:51, occasional)
- ROBO3: gaze palsy, familial horizontal, with progressive scoliosis 1 (OMIM:607313, 1/2)
- RTL1: Kagami-Ogata syndrome due to paternal uniparental disomy of chromosome 14 (ORPHA:96334, occasional)
- SALL4: Duane retraction syndrome (ORPHA:233, occasional)
- SAMHD1: Aicardi-Goutières syndrome (ORPHA:51, occasional)
- SCYL2: Neurogenic arthrogryposis multiplex congenita (ORPHA:1143, occasional)
- SET (SET nuclear proto-oncogene): intellectual developmental disorder, autosomal dominant 58 (OMIM:618106, 1/5)
- SLC26A2: Atelosteogenesis type II (ORPHA:56304, occasional)
- SMARCA2: blepharophimosis-impaired intellectual development syndrome (OMIM:619293, 3/14)
- SMC3: Cornelia de Lange syndrome 3 (OMIM:610759, 1/16)
- SPTBN1: developmental delay, impaired speech, and behavioral abnormalities (OMIM:619475, 2/29)
- STXBP1: 9q33.3q34.11 microdeletion syndrome (ORPHA:495818, frequent)
- SUPT16H: neurodevelopmental disorder with dysmorphic facies and thin corpus callosum (OMIM:619480, 1/5)
- TBCD: Early-onset progressive diffuse brain atrophy-microcephaly-muscle weakness-optic atrophy syndrome (ORPHA:496641, occasional); early-onset progressive diffuse brain atrophy-microcephaly-muscle weakness-optic atrophy syndrome (OMIM:617193, 1/7)
- TCF20: developmental delay with variable intellectual impairment and behavioral abnormalities (OMIM:618430)
- TM2D3: neurocardiorenal malformation syndrome (OMIM:621379, 2/2)
- TMEM63B: developmental and epileptic encephalopathy 118 (OMIM:621250, 1/1)
- TP53RK: Galloway-Mowat syndrome 4 (OMIM:617730, 1/4)
- TREX1: Aicardi-Goutières syndrome (ORPHA:51, occasional)
- TRPM3: neurodevelopmental disorder with hypotonia, dysmorphic facies, and skeletal anomalies, with or without seizures (OMIM:620224, 1/8)
- TUBA1A: Congenital fibrosis of extraocular muscles (ORPHA:45358, occasional)
- TUBB2B: Congenital fibrosis of extraocular muscles (ORPHA:45358, occasional)
- TUBB3: Congenital fibrosis of extraocular muscles (ORPHA:45358, occasional); Cortical dysgenesis with pontocerebellar hypoplasia due to TUBB3 mutation (ORPHA:300570, occasional)
- TWIST1: Saethre-Chotzen syndrome (ORPHA:794, frequent); Saethre-Chotzen syndrome (OMIM:101400); Robinow-Sorauf syndrome (OMIM:180750, 1/2)
- UGDH: developmental and epileptic encephalopathy, 84 (OMIM:618792, 1/30)
- UNC80: hypotonia, infantile, with psychomotor retardation and characteristic facies 2 (OMIM:616801)
- USP7: Hao-Fountain syndrome due to 16p13.2 microdeletion (ORPHA:500055, occasional)
- WBP11: vertebral, cardiac, tracheoesophageal, renal, and limb defects (OMIM:619227, 1/11)
- WDR35: cranioectodermal dysplasia 2 (OMIM:613610)
- ZBTB20 (zinc finger and BTB domain containing 20): Intellectual disability-cataracts-calcified pinnae-myopathy syndrome (ORPHA:3042, frequent)
- ZIC1: craniosynostosis 6 (OMIM:616602, 1/9)
- ZNF292 (zinc finger protein 292): intellectual developmental disorder, autosomal dominant 64 (OMIM:619188, 1/15)
- ZNF699: DEGCAGS syndrome (OMIM:619488, 1/13)

Genes in whose patients this phenotype was looked for and not seen (1):
- FEM1B : neurodevelopmental disorder with behavioral, ear, and skeletal abnormalities (OMIM:621263, 0/3)

Further genes annotated to more specific terms (12):
ALG12, ALX4, AMOTL1, ATP6V1B2, CACNA2D1, CAMK2A, DHRS3, FEM1B, GRIA1, RFX7, TBC1D24, TCF12

Phenotype: Plagiocephaly
Asymmetric head shape, which is usually a combination of unilateral occipital flattening with ipsilateral frontal prominence, leading to rhomboid cranial shape.
Identifier: HP:0001357
Synonyms: Flat head syndrome; Flattening of cranial vault; Flattening of cranium; Flattening of skull; Rhomboid shaped cranium; Rhomboid shaped skull
Parent terms: is a Abnormal calvaria morphology
Child terms with annotated genes: Anterior plagiocephaly (6); Posterior plagiocephaly (10)
